# resistance to chemicals: increased (azoles)

Organism: Candida albicans SC5314
Source: Candida Genome Database phenotype annotations

Genes whose perturbation gives this phenotype (1):
- TAC1 (Tac1p): gain of function, homozygous diploid, classical genetics PMID:20876623

Parent terms: is a resistance to chemicals: increased
